Organism: Drosophila melanogaster
Source: Gene Ontology annotations
Aspect: biological process
Evidence codes: IBA biological aspect of ancestor; ISS sequence or structural similarity

Genes annotated directly (2):
- CG30496 (uncharacterized protein): involved in, ISS
- CG8209 (uncharacterized protein): involved in, IBA

GO term: negative regulation of protein ubiquitination
Any process that stops, prevents, or reduces the frequency, rate or extent of the addition of ubiquitin groups to a protein.
Identifier: GO:0031397
Synonyms: down regulation of protein ubiquitination; down-regulation of protein ubiquitination; downregulation of protein ubiquitination
Parent terms: is a regulation of protein ubiquitination; is a negative regulation of protein modification by small protein conjugation or removal
Regulates: negatively regulates protein ubiquitination
